# phosphatidylinositol-3-phosphate binding

Organism: Candida tropicalis MYA-3404
Source: Gene Ontology annotations
Aspect: molecular function
Evidence codes: IEA electronic annotation

Binding to phosphatidylinositol-3-phosphate, a derivative of phosphatidylinositol in which the inositol ring is phosphorylated at the 3' position.

Genes annotated directly (1):
- VPS36 (ESCRT-II subunit protein): enables, IEA

Identifier: GO:0032266
Synonyms: phosphatidylinositol 3-phosphate binding; PtdIns-3-P binding
Parent terms: is a phosphatidylinositol phosphate binding
